Pathway: Inositol Metabolism
Species: Mus musculus
Database: SMPDB, Enrichment Map gene sets
Identifier: SMP0002397
Note: members projected from human orthologs

Genes (7):
- Becn1 (beclin 1, autophagy related)
- Impa1 (inositol (myo)-1(or 4)-monophosphatase 1)
- Pik3c3 (phosphatidylinositol 3-kinase catalytic subunit type 3)
- Pik3r4 (phosphoinositide-3-kinase regulatory subunit 4)
- Plcd4 (phospholipase C, delta 4)
- Synj1 (synaptojanin 1)
- Vac14 (Vac14 homolog (S. cerevisiae))
